Transcription factor: HSF4 (heat shock transcription factor 4)
Species: Homo sapiens
Database: ChEA3 tissue library, skin
Content: genes co-expressed with the factor in samples of this tissue

Co-expressed genes (300):
SLC5A10, CLCN7, CCDC154, TPCN2, P2RX7, TNFRSF14, LGI3, HMG20B, KCNAB2, MLPH, FAM53B, DIPK1C, MICAL1, SLC6A17, TRIM63, MCF2L, CABLES1, ABR, CAPN3, PLA2G6, OR7C1, CFAP61, GMPR, OCA2, CTSF,
TMCC2, MFSD12, RAB27A, MLANA, SOX10, SFTPC, TYRP1, MMP17, GPAT4, GPR143, NSG1, TRPM1, RP11-5A19.5, TBC1D16, RGS12, TTYH2, WDR81, AMDHD2, ST3GAL4, ENGASE, PLXNB1, SNRNP70, KIT, CYP27A1, PLP1,
SLC6A8, TUBB4A, BHLHE41, ACCSL, MYO9B, BAHCC1, LGALS3BP, SERPINF1, GIGYF1, CRACD, STXBP1, IL17D, ITPKB, PPP1R37, CBX3P7, MBP, CRYL1, LZTS1, MAP3K11, CYB561A3, TMEM215, DNAJA4, RP11-240G22.1, C10orf90, CYGB,
CDK2, PARP10, RENBP, ABCB5, HACL2, PTPRM, PLXNC1, DPP7, FLYWCH1, KIAA0930, SLC12A7, RAP1GAP, IRF4, WHRN, KCNJ13, TMEM140, ZNF316, MSC, TEKTIP1, SGK1, SLC23A2, SLC18B1, TRAK2, CROCC, HPS4,
RP11-106M3.2, SCARB1, NRBP2, MAPK8IP3, FAM193B, LGALS3, C19orf12, SGSM2, EPHX1, EML3, LRRC39, TAMALIN, QPRT, STAT6, PIR, TRIB2, SLC1A4, PAX3, PRUNE2, ATP6V0A1, USF2, FOXO4, PCP2, USP20, NPM2,
PILRB, ABCA2, ZSWIM8, ASAH1, ACAP3, GJA3, MYO10, MTMR9LP, PHACTR1, TYRL, TYR, RTN4RL1, ACSS1, PLXNB3, CLASRP, RANBP10, PLEKHH1, SLC37A1, VAT1, PPP1R12C, SYNGR1, KATNIP, SNX8, CCN3, TNK2,
ATP10A, PDXDC1, HRH2, KIFC2, SEMA4C, ZFYVE27, MRPL44, TMEM94, ACADS, GNG7, MITF, AP5Z1, TEPSIN, SORT1, LDB1, FZD9, MIMS2, RP11-403P17.5, PEPD, RASSF3, OR7A5, PNPLA7, TDRD7, CIC, TUBGCP6,
ASPA, LLPAC-136A2.1, FOXD3, MST1P2, PMEL, NAPA, RP13-726E6.2, CTSD, CITED1, UAP1L1, MYO5A, FBXW5, ATP1A1, ACP5, BMF, ANAPC2, MAN2C1, RETSAT, ABCA7, MXD4, FARP2, RAI1, GRAMD4, RPS6KA2, RRAGD,
CA14, ULK3, GPNMB, TSC22D4, MAN2A2, TBC1D7, LHB, TYK2, CORO7, NAV2, IGSF8, GOLGA7B, FAM222A, DIP2C, GAB2, DSTYK, HIP1R, CPT1B, GIT1, TSNARE1, NPIPA1, QPCT, NAGLU, BEST1, CICP16,
TEX101, LENG8, WDFY1, TPP1, KMT2B, NHLRC4, WDR91, USP35, SGSM3, PPFIA3, TOM1, TDRD3, ABCD1, PLEKHM2, RNPEPL1, ATG4B, MYO18A, KRTAP21-1, HERC2, GREB1, HDAC10, SPSB3, KCNIP3, AGPAT2, SLC7A15P,
CPSF1, ABCC5, PBXIP1, AIFM3, C20orf202, ABTB1, D2HGDH, BAP1, ARHGEF10L, RP11-598D12.4, CC2D1B, GLMP, ST8SIA6, ADGRG1, BCAN, NRTN, HLA-A, RAB32, DRC4, HLA-E, NPHP4, ATG2A, ARHGAP33, SH3GLB2, HOXD4,
CHRM1, NEURL4, CYP2U1, RP11-22B23.1, ADCY6, FGF17, SIRPA, IQCE, LRRC45, KAT2A, HEXA, MAP3K6, TSPAN10, PNMA6A, GAB4, TMEM259, TBX2, ZMIZ2, RUNX3, CEP131, SLC4A2, ACCS, COL27A1, CBX7, RP11-28B23.1
